Organism: Canis lupus familiaris
Source: Gene Ontology annotations
Aspect: biological process
Evidence codes: IBA biological aspect of ancestor

Genes annotated directly (1):
- LANCL2 (LanC like glutathione S-transferase 2): involved in, IBA

GO term: regulation of abscisic acid-activated signaling pathway
Any process that modulates the frequency, rate or extent of abscisic acid (ABA) signaling.
Identifier: GO:0009787
Synonyms: regulation of abscisic acid mediated signalling
Parent terms: is a regulation of signal transduction; is a regulation of cellular response to alcohol
Regulates: regulates abscisic acid-activated signaling pathway
Child terms with annotated genes: positive regulation of abscisic acid-activated signaling pathway (1)
